Phenotype: Neurodegeneration
Organism: Homo sapiens
Source: Human Phenotype Ontology gene annotations
Progressive loss of neural cells and tissue.
Identifier: HP:0002180
Synonyms: Ongoing loss of nerve cells
Parent terms: is a Atrophy/Degeneration affecting the central nervous system
Child terms with annotated genes: Granulovacuolar degeneration (1); Degeneration of the striatum (14)

Genes with this phenotype in their diseases (69):
- CSF1R (colony stimulating factor 1 receptor): brain abnormalities, neurodegeneration, and dysosteosclerosis (OMIM:618476)
- CHMP2B (charged multivesicular body protein 2B): Amyotrophic lateral sclerosis (ORPHA:803, very frequent)
- PANK2 (pantothenate kinase 2): pantothenate kinase-associated neurodegeneration (OMIM:234200)
- SOD1 (superoxide dismutase 1): Amyotrophic lateral sclerosis (ORPHA:803, very frequent)
- UCHL1 (ubiquitin C-terminal hydrolase L1): early-onset progressive neurodegeneration-blindness-ataxia-spasticity syndrome (OMIM:615491)
- FOLR1 (folate receptor alpha): neurodegenerative syndrome due to cerebral folate transport deficiency (OMIM:613068)
- NAXD (NAD(P)HX dehydratase): NAD(P)HX dehydratase deficiency (OMIM:618321)
- VCP (valosin containing protein): Amyotrophic lateral sclerosis (ORPHA:803, very frequent)
- AARS2 (alanyl-tRNA synthetase 2, mitochondrial): leukoencephalopathy, progressive, with ovarian failure (OMIM:615889)
- CCNF (cyclin F): Amyotrophic lateral sclerosis (ORPHA:803, very frequent)
- DCTN1 (dynactin subunit 1): Amyotrophic lateral sclerosis (ORPHA:803, very frequent)
- MATR3 (matrin 3): Amyotrophic lateral sclerosis (ORPHA:803, very frequent)
- LRP12 (LDL receptor related protein 12): Amyotrophic lateral sclerosis (ORPHA:803, very frequent)
- IDUA (alpha-L-iduronidase): Hurler syndrome (OMIM:607014)
- NBN (nibrin): Nijmegen breakage syndrome (OMIM:251260)
- PRPH (peripherin): Amyotrophic lateral sclerosis (ORPHA:803, very frequent)
- GUSB (glucuronidase beta): mucopolysaccharidosis type 7 (OMIM:253220)
- FA2H (fatty acid 2-hydroxylase): hereditary spastic paraplegia 35 (OMIM:612319)
- FTH1 (ferritin heavy chain 1): neurodegeneration with brain iron accumulation 9 (OMIM:620669, 5/5)
- TBK1 (TANK binding kinase 1): Amyotrophic lateral sclerosis (ORPHA:803, very frequent)
- MFSD8 (major facilitator superfamily domain containing 8): neuronal ceroid lipofuscinosis 7 (OMIM:610951)
- VAPB (VAMP associated protein B and C): Amyotrophic lateral sclerosis (ORPHA:803, very frequent)
- PCNA (proliferating cell nuclear antigen): ataxia-telangiectasia-like disorder 2 (OMIM:615919, 4/4); PCNA-related progressive neurodegenerative photosensitivity syndrome (ORPHA:438134, very frequent)
- ABCD1 (ATP binding cassette subfamily D member 1): adrenoleukodystrophy (OMIM:300100)
- ZBTB20 (zinc finger and BTB domain containing 20): Primrose syndrome (OMIM:259050)
- TANGO2 (transport and golgi organization 2 homolog): recurrent metabolic encephalomyopathic crises-rhabdomyolysis-cardiac arrhythmia-intellectual disability syndrome (OMIM:616878)
- ANXA11 (annexin A11): Amyotrophic lateral sclerosis (ORPHA:803, very frequent)
- SPTBN1 (spectrin beta, non-erythrocytic 1): developmental delay, impaired speech, and behavioral abnormalities (OMIM:619475, 1/29)
- TARDBP (TAR DNA binding protein): Amyotrophic lateral sclerosis (ORPHA:803, very frequent)
- EIF4A2 (eukaryotic translation initiation factor 4A2): neurodevelopmental disorder with hypotonia and speech delay, with or without seizures (OMIM:620455, 2/2)
- CFAP410 (cilia and flagella associated protein 410): Amyotrophic lateral sclerosis (ORPHA:803, very frequent)
- FIG4 (FIG4 phosphoinositide 5-phosphatase): Amyotrophic lateral sclerosis (ORPHA:803, very frequent)
- HNRNPA1 (heterogeneous nuclear ribonucleoprotein A1): Amyotrophic lateral sclerosis (ORPHA:803, very frequent)
- UBTF (upstream binding transcription factor): childhood-onset motor and cognitive regression syndrome with extrapyramidal movement disorder (OMIM:617672)
- NARS2 (asparaginyl-tRNA synthetase 2, mitochondrial): combined oxidative phosphorylation defect type 24 (OMIM:616239)
- PRNP (prion protein (Kanno blood group)): kuru (OMIM:245300)
- C19orf12 (chromosome 19 open reading frame 12): neurodegeneration with brain iron accumulation 4 (OMIM:614298)
- FUS (FUS DNA/RNA binding protein): Amyotrophic lateral sclerosis (ORPHA:803, very frequent)
- NEFH (neurofilament heavy chain): Amyotrophic lateral sclerosis (ORPHA:803, very frequent)
- NEK1 (NIMA related kinase 1): Amyotrophic lateral sclerosis (ORPHA:803, very frequent)
- ERBB4 (erb-b2 receptor tyrosine kinase 4): Amyotrophic lateral sclerosis (ORPHA:803, very frequent)
- PFN1 (profilin 1): Amyotrophic lateral sclerosis (ORPHA:803, very frequent)
- TTC19 (tetratricopeptide repeat domain 19): mitochondrial complex III deficiency nuclear type 2 (OMIM:615157)
- ERCC6 (ERCC excision repair 6, chromatin remodeling factor): cerebrooculofacioskeletal syndrome 1 (OMIM:214150, 1/3)
- HSD17B10 (hydroxysteroid 17-beta dehydrogenase 10): HSD10 disease, infantile type (ORPHA:391428, frequent)
- COASY (Coenzyme A synthase): neurodegeneration with brain iron accumulation 6 (OMIM:615643)
- PLA2G6 (phospholipase A2 group VI): neurodegeneration with brain iron accumulation 2A (OMIM:256600); neurodegeneration with brain iron accumulation 2B (OMIM:610217)
- ANG (angiogenin): Amyotrophic lateral sclerosis (ORPHA:803, very frequent)
- TAF15 (TATA-box binding protein associated factor 15): Amyotrophic lateral sclerosis (ORPHA:803, very frequent)
- UBQLN2 (ubiquilin 2): Amyotrophic lateral sclerosis (ORPHA:803, very frequent)
- WDR45 (WD repeat domain 45): neurodegeneration with brain iron accumulation 5 (OMIM:300894)
- GM2A (ganglioside GM2 activator): GM2 gangliosidosis, AB variant (ORPHA:309246, very frequent); Tay-Sachs disease AB variant (OMIM:272750)
- TREM2 (triggering receptor expressed on myeloid cells 2): Amyotrophic lateral sclerosis (ORPHA:803, very frequent)
- TXN2 (thioredoxin 2): Combined oxidative phosphorylation defect type 29 (ORPHA:478029, very frequent)
- DLAT (dihydrolipoamide S-acetyltransferase): Pyruvate dehydrogenase E2 deficiency (ORPHA:79244, frequent)
- GLE1 (GLE1 RNA export mediator): Amyotrophic lateral sclerosis (ORPHA:803, very frequent)
- CHCHD10 (coiled-coil-helix-coiled-coil-helix domain containing 10): Amyotrophic lateral sclerosis (ORPHA:803, very frequent)
- NAE1 (NEDD8 activating enzyme E1 subunit 1): neurodevelopmental disorder with dysmorphic facies and ischiopubic hypoplasia (OMIM:620210, 4/4)
- GLT8D1 (glycosyltransferase 8 domain containing 1): Amyotrophic lateral sclerosis (ORPHA:803, very frequent)
- GALC (galactosylceramidase): Krabbe disease (OMIM:245200)
- COQ2 (coenzyme Q2, polyprenyltransferase): multiple system atrophy (OMIM:146500)
- FTL (ferritin light chain): neuroferritinopathy (OMIM:606159)
- SQSTM1 (sequestosome 1): Amyotrophic lateral sclerosis (ORPHA:803, very frequent)
- DAO (D-amino acid oxidase): Amyotrophic lateral sclerosis (ORPHA:803, very frequent)
- LYST (lysosomal trafficking regulator): Chediak-Higashi syndrome (OMIM:214500)
- ATXN2 (ataxin 2): Amyotrophic lateral sclerosis (ORPHA:803, very frequent)
- IDS (iduronate 2-sulfatase): mucopolysaccharidosis type 2 (OMIM:309900, 44/136)
- UNC13A (unc-13 homolog A): Amyotrophic lateral sclerosis (ORPHA:803, very frequent)
- OPTN (optineurin): Amyotrophic lateral sclerosis (ORPHA:803, very frequent)

Further genes annotated to more specific terms (15):
- ADAR (adenosine deaminase RNA specific)
- ATXN3 (ataxin 3)
- HTT (huntingtin)
- IFIH1 (interferon induced with helicase C domain 1)
- LSM11 (LSM11, U7 small nuclear RNA associated)
- MAPT (microtubule associated protein tau)
- PDE8B (phosphodiesterase 8B)
- RNASEH2A (ribonuclease H2 subunit A)
- RNASEH2B (ribonuclease H2 subunit B)
- RNASEH2C (ribonuclease H2 subunit C)
- RNU7-1 (RNA, U7 small nuclear 1)
- SAMHD1 (SAM and HD domain containing deoxynucleoside triphosphate triphosphohydrolase 1)
- SERAC1 (serine active site containing 1)
- SLC2A3 (solute carrier family 2 member 3)
- TREX1 (three prime repair exonuclease 1)
